microRNA set: negative regulation of hepatic stellate cell activation (GO:2000490)
Species: Rattus norvegicus
Database: miEAA, GO Annotations indirect mature

microRNAs (1):
- rno-miR-1-3p
